PMC6634428-pbio.3000365.s020.xlsx-s2J-C2 S3 RET 7W Emb1 Rep1 4 RET
Homo sapiens, Enrichr library Rummagene kinases

Study: PMC6634428
Set type: gene sets mined from supplementary tables of open-access papers
Resource: https://rummagene.com/

Genes (98):
ADCY1, AIPL1, ALDH1A1, AMER2, ATCAY, ATP6V1B1, AURKB, BEX1, BEX2, BGN, C1QA, C1QB, CALB1, CCL18, CCL2, CCL3, CCL3L1, CCL3L3, CCL4, CCL4L1, CCL4L2, CD74, CDCA8, CDK1, CENPF,
CHGB, CKAP2, CKAP2L, CKS1B, CKS2, CLDN1, CNTN2, COL9A2, CRMP1, DAPL1, DKK3, DLGAP5, EEF1B2, FABP7, FCGRT, GAP43, GJA1, GNB3, GPM6B, GPR183, H2AX, HLA-DRA, HLA-DRB1, HLA-DRB3, HLA-DRB4,
HLA-DRB5, HMGB2, INA, ISL1, KPNA2, LAPTM5, LGI4, MAPT, MCM2, MGP, MIS18BP1, MKI67, NEFL, NEFM, NSG1, NUSAP1, OTX2, PAICS, PDC, PFN1, PLD4, PLP1, PRC1, PRPH, PRSS35,
PTTG1, PTTG2, PTTG3P, RCVRN, RLBP1, SAT1, SCG3, SFRP2, SHISA2, SLC1A3, SMC4, SPARC, SRRM3, ST3GAL1, STMN2, SYT4, TF, TFAP2B, TOP2A, TUBB2A, TYROBP, UBE2C, WIF1
